Abnormal Noradrenaline Level MP:0003964
Mus musculus, Enrichr library MGI Mammalian Phenotype Level 4 2024

Set type: genes associated with a phenotype
Resource: http://www.informatics.jax.org/

Genes (14):
Ffar3 Slc6a2 Tacr1 Slc18a2 Phox2b Ddc Atp7a Slitrk1 Th Taar1 Stat6 Ntf3 Ubr3 Nr4a2
